# rough coat

Organism: Mus musculus
Source: Mouse Genome Informatics, Mammalian Phenotype annotations of single-gene genotypes

coat does not have the usual smooth appearance

Genes whose perturbation gives this phenotype (34):
- crf16: crf16/crf16 PMID:12955145
- Nfkb1 (nuclear factor of kappa light polypeptide gene enhancer in B cells 1, p105): Nfkb1<tm1Brv>/Nfkb1<tm1Brv> PMID:9529315
- Krt25 (keratin 25): Krt25<Re>/Krt25<Re>; Krt25<Re>/Krt25<+>
- exf (exfoliative): exf/exf PMID:131843
- Sqstm1 (sequestosome 1): Sqstm1<tm1Hwl>/Sqstm1<tm1Hwl> PMID:22222206
- Mpzl3 (myelin protein zero-like 3): Mpzl3<rc>/Mpzl3<rc> PMID:12514744
- Prss8 (serine protease 8 (prostasin)): Prss8<fr>/Prss8<fr>
- Dsg4 (desmoglein 4): Dsg4<lah>/Dsg4<lah> PMID:8752833
- Inhba (inhibin beta-A): Inhba<tm2Zuk>/Inhba<tm2Zuk> PMID:10932194; Inhba<tm1Zuk>/Inhba<tm2Zuk> PMID:10932194
- Kmt2a (lysine (K)-specific methyltransferase 2A): Kmt2a<tm1(AFF1)Ksy>/Kmt2a<+> PMID:16551973
- seb (seborrheic dermatitis): seb/seb
- gro28: gro28/gro28 PMID:12955145
- Ncoa3 (nuclear receptor coactivator 3): Ncoa3<tm1Jxu>/Ncoa3<tm1Jxu> PMID:10823921
- Zdhhc13 (zinc finger, DHHC domain containing 13): Zdhhc13<skc4>/Zdhhc13<skc4> PMID:20548961
- Shar: Shar/Shar<+>
- rgsc1887: rgsc1887/rgsc1887
- ao (apampischo): ao/ao PMID:5800997
- Padi3 (peptidyl arginine deiminase, type III): Padi3<tm1a(KOMP)Wtsi>/Padi3<tm1a(KOMP)Wtsi> PMID:27866708
- Ctsl (cathepsin L): Ctsl<nkt>/Ctsl<nkt> PMID:10199917
- Krt75 (keratin 75): Krt75<tm1Der>/Krt75<+> PMID:17851587; Krt75<tm1Der>/Krt75<tm1Der> PMID:17851587
- Agpat2 (1-acylglycerol-3-phosphate O-acyltransferase 2): Agpat2<Gt(OST438470)Lex>/Agpat2<Gt(OST438470)Lex> PMID:21051554
- Krt27 (keratin 27): Krt27<stpm>/Krt27<stpm>
- Krt76 (keratin 76): Krt76<tm1a(KOMP)Wtsi>/Krt76<+> PMID:25340873
- Fbln5 (fibulin 5): Fbln5<tm1Eno>/Fbln5<tm1Eno> PMID:11805834
- Gena111: Gena111/Gena111<+>
- Shby: Shby<2H>/Shby<+>
- Ercc2 (excision repair cross-complementing rodent repair deficiency, complementation group 2): Ercc2<Mhdarco15>/Ercc2<Mhdarco15> PMID:25951169
- Egfr (epidermal growth factor receptor): Egfr<m2Btlr>/Egfr<m2Btlr>
- Lmna (lamin A): Lmna<Dhe>/Lmna<+> PMID:20376364
- Gs (greasy): Gs/Y
- Epg5 (ectopic P-granules 5 autophagy tethering factor): Epg5<tm1Ygz>/Epg5<tm1Ygz> PMID:23479740
- Krt71 (keratin 71): Krt71<Ca-Rin>/? PMID:14573483
- Golm1 (golgi membrane protein 1): Golm1<Gt(KST273)Byg>/Golm1<Gt(KST273)Byg> PMID:18830387
- Rgsc496: Rgsc496/Rgsc496<+>

Identifier: MP:0010179
Parent terms: is a abnormal hair texture
